Organism: Homo sapiens
Source: Enrichr library BioPlex 2017
Set type: proteins that physically interact with the named protein or belong to its complex
Resource: http://bioplex.hms.harvard.edu/

Genes (14):
SGF29, TCP1, SETD2, CLUH, CCT2, PACS2, CCT4, IQCF1, HSPA8, CCT6A, CCT3, PACS1, RBM14-RBM4, LRRC46

Gene set: WDR37
